amino acid import across plasma membrane
Gallus gallus, Gene Ontology annotations

The directed movement of an amino acid from outside of a cell, across the plasma membrane and into the cytosol.

Identifier: GO:0089718
Synonyms: amino acid import into cell
Parent terms: is a amino acid transmembrane transport; is a import across plasma membrane
Child terms with annotated genes: D-aspartate import across plasma membrane (3); L-arginine import across plasma membrane (4); L-lysine import across plasma membrane (2); L-ornithine import across plasma membrane (1); L-glutamate import across plasma membrane (3); serine import across plasma membrane (2); L-aspartate import across plasma membrane (4); L-leucine import across plasma membrane (2); L-glutamine import across plasma membrane (2); glycine import across plasma membrane (4); L-histidine import across plasma membrane (1); L-alanine import across plasma membrane (2); proline import across plasma membrane (2)
Aspect: biological process
Evidence codes: IEA electronic annotation

Genes annotated directly: involved in, IEA (10):
- SLC1A4 (solute carrier family 1 member 4)
- SLC22A4 (solute carrier family 22 member 4)
- SLC6A13 (solute carrier family 6 member 13)
- SLC6A19 (solute carrier family 6 member 19)
- SLC6A6 (solute carrier family 6 member 6)
- SLC7A1 (solute carrier family 7 member 1)
- SLC7A11 (solute carrier family 7 member 11)
- SLC7A5 (solute carrier family 7 member 5)
- SLC7A6 (solute carrier family 7 member 6)
- TMEM27 (transmembrane protein 27)

Further genes annotated to more specific terms (14):
LACAAT2L, LOC100859837, SLC1A1, SLC1A2, SLC1A3, SLC38A1, SLC38A2, SLC38A4, SLC6A14, SLC6A20, SLC6A9, SLC7A2, SLC7A3, SLC7A4
